# Early mesenchymal cell, Embryo

Organism: Mus musculus
Source: CellMarker 2.0
Tissue: Embryo
Condition: normal

Marker genes (2):
- Gpc5 (glypican 5): experiment (PMID 30787437)
- Smoc1 (SPARC related modular calcium binding 1): experiment (PMID 30787437)

Papers: The single-cell transcriptional landscape of mammalian organogenesis. Nature 2019 (PMID 30787437)
